Transcription factor: EBF1 (EBF transcription factor 1)
Species: Homo sapiens
Database: ChEA3 tissue library, retina
Content: genes co-expressed with the factor in samples of this tissue

Co-expressed genes (299):
IRX2, CHRNB3, NSG1, LRFN5, KLHL1, ELAVL2, POU6F2, ISL1, TFAP2D, EBF3, INA, ADD2, NHLH2, STMN2, HMGCS1, ELAVL4, MAPK10, RIT2, DPYSL5, MLLT11, POU4F2, OLFM1, NKAIN1, SMIM18, FAR2,
SYT7, HS3ST5, FNDC5, SLC18A2, FAM131B, PRPH, LRRC55, CPNE9, S1PR3, LGI2, FGFBP3, XPR1, FSTL4, CCDC184, CTC-278L1.1, KLF7, GAP43, RTN1, POU4F1, RFPL4B, CLVS2, HMGCR, ELAVL3, SCUBE3, P2RX3,
REEP1, SLIT1, GPR149, KIF5C, TMEM178A, NMNAT2, PLEKHA6, HEY1, CRMP1, GNG2, TOX, AKAP6, C14orf132, ATOH7, FGF9, CNR1, SYT13, ATL1, PTCH1, TUBA1A, FRRS1L, CD200, RP11-166N6.1, RAB6B, JAKMIP2,
SLIT2, ONECUT2, RP11-166N6.3, NDST3, FAXC, HSPA12A, MAP6, BARHL2, SLC17A6, TMEM169, RNF175, CNTN2, PLEKHG1, RUSC1, DACH2, TAC1, PGM2L1, ACAT2, DPYSL3, LGR5, INPP5F, CRABP1, NOVA2, SH3BGRL2, EOMES,
CNIH2, GAB2, CALM2, GABBR1, BRINP2, MSTN, SHISA7, RBPMS2, BHMT, CCNA1, NOVA1, POU2F2, STX7, SAA3P, TLE4, MSANTD3-TMEFF1, POU4F3, SPSB4, RNF10P1, TRH, CTD-2335O3.2, SNCA, NAGK, SEZ6L, INSRR,
CUX2, CYRIA, BASP1, EPHB1, IPMKP1, PAX6, TAGLN3, ATAT1, DCX, AGPAT4, GRIA2, KCTD16, CTNND2, CD24, SCHIP1, RP3-403A15.5, TDRD10, RAB15, TENM3, SOBP, TUBB2B, GREB1, CBLN2, RIMS3, MAPT,
KIAA0408, SHISA6, KCNMB2, FERD3L, KIF3C, RP11-182J1.14, RP13-685P2.8, PSD2, DLX1, SEPTIN3, SLC6A2, BCL7A, WASF1, SEMA6A, HCN3, CACNG4, FKBP1B, RUNDC3B, ZFTA, SIT1, PTPRO, APBA1, GNG3, CDK14, FOXN4,
MTND6P21, CAMK4, FYN, CPLX2, NASP, UNC5C, MTCYBP21, JPH4, FXYD6, SOX11, CEP41, IRX1, EPHA6, STMN1, STMN4, PKIA, ADAM11, MAPRE2, ZC2HC1A, PTF1A, DCLK1, NDST4, COCH, DNAI1, RBPMS,
SLC4A8, ISLR2, IGLON5, RP11-57G22.1, ADCYAP1, ASTN1, KLHL14, RP11-248C1.3, SMAD9, ZNF521, GDAP1L1, TMSB15A, NACAD, TMEM132D, KIF5A, TMEM121B, ENKUR, GDI1, MDC1, SIX3, NUAK1, GALNT8, ALPK3, MACROH2A2, CCER2,
ADGRA1, PNMA3, AF186192.5, DTX4, VANGL2, TENM4, ACTL6B, PRSS46P, BCL9, NAALAD2, PPP1R1C, LGALS8, DRP2, GAREM2, NXF4, NEFM, GRM3, KCNQ2, TEX26, BMERB1, ZNF804A, PLEKHA8, SESTD1, CEP15, CHD4,
MAGEE2, RNF144A, TEKT1, MAPK8, RALYL, RPL31P54, MSH5-SAPCD1, BSN, SCRT2, ARHGAP21, IKZF4, PPP1R14C, ANK2, CCL1, PAK5, RP11-420K14.2, RAB3C, TMEM35A, KIAA1549, C1orf21, PRRT2, RASSF10, RAB11FIP4, GLI1, PLCH1,
CFAP95, SOX3, SERP2, RP11-551L14.8, MARK1, DPYSL2, NCAN, SERTM2, MARCKSL1, ZCCHC12, FXYD7, CASTOR3P, ONECUT3, NHLH1, CDH20, MAP1B, SLC38A4, ABAT, DLX2, RAB2B, RET, TSPYL4, SP8, CACNB1
